# protein C inhibitor-coagulation factor V complex

Organism: Mus musculus
Source: Gene Ontology annotations
Aspect: cellular component
Evidence codes: IEA electronic annotation; ISO sequence orthology; ISS sequence or structural similarity

A heterodimeric protein complex that contains protein C inhibitor (SERPINA5) and coagulation factor V (F5); formation of the complex inhibits the serine protease activity of coagulation factor V.

Genes annotated directly (1):
- Serpina5 (serine (or cysteine) peptidase inhibitor, clade A, member 5): part of, ISS; IEA; ISO

Identifier: GO:0097181
Synonyms: PCI-coagulation factor V complex; plasma serine protease inhibitor-coagulation factor V complex; protein C inhibitor-F5 complex; serpin A5-coagulation factor V complex; SERPINA5-coagulation factor V complex
Parent terms: is a serine protease inhibitor complex
